# voltage-gated channel activity

Organism: Homo sapiens
Source: Gene Ontology annotations
Aspect: molecular function
Evidence codes: IDA direct assay; IEA electronic annotation

Enables the transmembrane transfer of a solute by a channel whose open state is dependent on the voltage across the membrane in which it is embedded.

Genes annotated directly: enables, IEA (5):
CALHM1, CALHM3, CALHM6, TPCN1, TPCN2

Shown not to apply (1):
- TMEM266 (transmembrane protein 266): enables, IDA PMID:30810529

Further genes annotated to more specific terms (171):
CACNG8 TMC2 CLCN1 KCNK7 CATSPER1 KCNC3 KCNA2 KCNH3 TMEM87A KCNK16 CACNG5 CACNG4 KCNG2 CACNA1G CACNA1A KCNJ12 ANO6 KCNF1 GRIN3B CATSPER3 KCNB1 KCNH4 KCNA7 KCNE5 KCNJ8
KCNG1 KCNK17 KCNK2 SCN2B CACNA1B KCNK1 KCNA1 KCNAB3 KCNA6 KCNQ5 KCNJ9 KCNA10 KCNJ11 KCNE4 KCNH1 KCNC2 GRIN1 KCNJ14 TMEM37 KCNE1 CACNG2 KCNH5 CLCN4 GRIN2B KCNJ18
KCNQ1 KCND3 CACNG6 LRRC55 TRPV1 CACNA2D2 NCS1 P2RX5 GPHRB KCNJ2 KCNV2 SNAP25 KCNK9 HCN2 KCNA3 KCNN3 CACNB1 CACNA1I SCN1A CACNB3 KCNH6 KCNJ10 ANO1 GRIN2C KCND2
KCNAB1 TMC4 KCNIP2 HCN4 HVCN1 GRM7 KCNJ15 LRRC38 KCNMA1 KCNA4 KCNE3 KCNK4 CLCN5 CLCN2 CACNG1 KCNJ4 KCNK5 GPHRA KCNAB2 TMEM109 SCN10A KCNS2 GRIN2A CACNA1C CACNG7
KCNK10 KCNK13 CACNA1H LRRC52 KCNH7 KCNQ3 GRIN2D KCNH2 KCNQ2 KCNG4 CACNA2D4 SLC17A3 CACNA1D KCNJ16 KCNK3 KCNJ1 CACNA1F CLCN6 LRRC26 KCNS1 KCNS3 GRIN3A CACNA2D3 KCNT2 CACNB4
KCNJ5 CACNA1E KCNN1 KCNQ4 CACNA1S PKD2 KCNJ3 RYR1 CLCNKA TRPA1 KCNT1 TMC1 CLCN3 CACNA2D1 KCNJ13 KCNG3 KCNC4 KCND1 KCNJ6 CATSPER2 KCNA5 KCNH8 CACHD1 ABCC8 HCN1
ABCC9 VDAC2 KCNN2 TMEM43 TSPOAP1 KCNK18 OPRM1 CATSPER4 CACNG3 KCNB2 KCNMB4 KCNC1 KCNK6 KCNE2 KCNV1 HCN3 VDAC3 KCNK12 CACNB2 VDAC1 CLCNKB

Identifier: GO:0022832
Parent terms: is a gated channel activity
Child terms with annotated genes: voltage-gated monoatomic ion channel activity (174)
